Compound: RUXOLITINIB
Species: Homo sapiens
Database: DGIdb

Targets (14):
- VHL (von Hippel-Lindau tumor suppressor): CIViC
- SH2B3 (SH2B adaptor protein 3): CGI
- FLT3 (fms related receptor tyrosine kinase 3): JAX-CKB
- PLAUR (plasminogen activator, urokinase receptor): TTD
- CSF3R (colony stimulating factor 3 receptor): CIViC, DoCM, JAX-CKB
- JAK2 (Janus kinase 2): inhibitor; CGI, CIViC, DTC, DoCM, GuideToPharmacology, JAX-CKB, MyCancerGenome, MyCancerGenomeClinicalTrial, OncoKB, TdgClinicalTrial
- IL7R (interleukin 7 receptor): CGI
- JAK1 (Janus kinase 1): inhibitor; CGI, CIViC, DoCM, GuideToPharmacology, JAX-CKB, MyCancerGenome, TdgClinicalTrial
- BRAF (B-Raf proto-oncogene, serine/threonine kinase): JAX-CKB
- TYK2 (tyrosine kinase 2): inhibitor; GuideToPharmacology
- CRLF2 (cytokine receptor like factor 2): CIViC
- JAK3 (Janus kinase 3): inhibitor; DTC, GuideToPharmacology, JAX-CKB
- TP53 (tumor protein p53): JAX-CKB
- CYP3A4 (cytochrome P450 family 3 subfamily A member 4): PharmGKB
